Stem cell, Embryo
Mus musculus, CellMarker 2.0

Cell Ontology: CL:0000034
Papers: Metabolic regulation of pluripotency and germ cell fate through α-ketoglutarate. The EMBO journal 2019 (PMID 30257965) | Identification of Embryonic Neural Plate Border Stem Cells and Their Generation by Direct Reprogramming from Adult Human Blood Cells. Cell stem cell 2019 (PMID 30581079) | Massively parallel and time-resolved RNA sequencing in single cells with scNT-seq. Nature methods 2020 (PMID 32868927)
Tissue: Embryo
Condition: normal

Marker genes (13):
- Sox21 (SRY (sex determining region Y)-box 21): experiment (PMID 30581079)
- S100a6 (S100 calcium binding protein A6 (calcyclin)): experiment (PMID 32868927)
- Krt8 (keratin 8): experiment (PMID 32868927)
- Thbs1 (thrombospondin 1): experiment (PMID 32868927)
- Cryab (crystallin, alpha B): experiment (PMID 32868927)
- Pax6 (paired box 6): experiment (PMID 30581079)
- Tet2 (tet methylcytosine dioxygenase 2): experiment (PMID 30257965)
- Krt19 (keratin 19): experiment (PMID 32868927)
- Esrrb (estrogen related receptor, beta): experiment (PMID 30257965)
- Sox2 (SRY (sex determining region Y)-box 2): experiment (PMID 30581079)
- Krt7 (keratin 7): experiment (PMID 32868927)
- Pax3 (paired box 3): experiment (PMID 30581079)
- Gsn (gelsolin): experiment (PMID 32868927)
